Gene group: M76 metallopeptidase family
Species: Homo sapiens
Database: HGNC gene groups
Description: References: PMID:17135288, PMID:22990235.
Identifier: HGNC group 2108
Parent terms: subgroup of Metallopeptidases

Members (1):
- ATP23 (ATP23 metallopeptidase and ATP synthase assembly factor homolog)
